Gene set: PMC6465620 F1
Species: Homo sapiens
Database: Enrichr library PFOCR Pathways 2023
Study: PMC6465620
Set type: genes read from a pathway figure of a published paper
Resource: https://pfocr.wikipathways.org/

Genes (14):
- BCL2 (BCL2 apoptosis regulator)
- CBLL1 (Cbl proto-oncogene like 1)
- CEBPZ (CCAAT enhancer binding protein zeta)
- METTL14 (methyltransferase 14, N6-adenosine-methyltransferase non-catalytic subunit)
- METTL3 (methyltransferase 3, N6-adenosine-methyltransferase complex catalytic subunit)
- MYB (MYB proto-oncogene, transcription factor)
- MYC (MYC proto-oncogene, bHLH transcription factor)
- PRMT1 (protein arginine methyltransferase 1)
- PTEN (phosphatase and tensin homolog)
- RBM15 (RNA binding motif protein 15)
- SP1 (Sp1 transcription factor)
- SP2 (Sp2 transcription factor)
- VIRMA (vir like m6A methyltransferase associated)
- WTAP (WT1 associated protein)
